Organism: Saccharomyces cerevisiae S288C
Source: Gene Ontology annotations
Aspect: biological process
Evidence codes: IBA biological aspect of ancestor; IDA direct assay; IMP mutant phenotype

Genes annotated directly (2):
- POL1 (DNA-directed DNA polymerase alpha catalytic subunit POL1): involved in, IMP PMID:2651896; IBA
- MGS1 (ssDNA-dependent ATPase MGS1): involved in, IBA

Complexes and other annotated entities (1):
- ISW2 chromatin remodeling complex: acts upstream of or within, IDA PMID:41259402

GO term: DNA synthesis involved in DNA repair
Synthesis of DNA that proceeds from the broken 3' single-strand DNA end and uses the homologous intact duplex as the template.
Identifier: GO:0000731
Parent terms: is a DNA biosynthetic process; part of DNA repair
